Organism: Xenopus laevis
Source: Gene Ontology annotations
Aspect: biological process
Evidence codes: ISS sequence or structural similarity

Genes annotated directly (1):
- yod1.L (YOD1 deubiquitinase L homeolog): acts upstream of or within, ISS

GO term: protein K27-linked deubiquitination
A protein deubiquitination process in which a K27-linked ubiquitin chain, i.e. a polymer of ubiquitin formed by linkages between lysine residues at position 27 of the ubiquitin monomers, is removed from a protein.
Identifier: GO:1990167
Parent terms: is a protein deubiquitination
